Curated gene-disease associations, DisGeNET
Organism: Homo sapiens
Each line gives the genes, then the name.

SACS -> SPASTIC ATAXIA, CHARLEVOIX-SAGUENAY TYPE
RTN2 -> SPASTIC PARAPLEGIA 12, AUTOSOMAL DOMINANT (disorder)
SPG14 -> SPASTIC PARAPLEGIA 14, AUTOSOMAL RECESSIVE (disorder)
SPG16 -> SPASTIC PARAPLEGIA 16, X-LINKED (disorder)
ERLIN2 -> SPASTIC PARAPLEGIA 18, AUTOSOMAL RECESSIVE (disorder)
SPG19 -> SPASTIC PARAPLEGIA 19, AUTOSOMAL DOMINANT (disorder)
PLP1 -> SPASTIC PARAPLEGIA 2, X-LINKED (disorder)
DSTYK -> SPASTIC PARAPLEGIA 23 (disorder)
SPG24 -> SPASTIC PARAPLEGIA 24, AUTOSOMAL RECESSIVE (disorder)
B4GALNT1 -> SPASTIC PARAPLEGIA 26, AUTOSOMAL RECESSIVE (disorder)
SPG27 -> SPASTIC PARAPLEGIA 27, AUTOSOMAL RECESSIVE (disorder)
DDHD1 -> SPASTIC PARAPLEGIA 28, AUTOSOMAL RECESSIVE (disorder)
SPG29 -> SPASTIC PARAPLEGIA 29, AUTOSOMAL DOMINANT
KIF1A -> SPASTIC PARAPLEGIA 30, AUTOSOMAL RECESSIVE (disorder)
REEP1 -> SPASTIC PARAPLEGIA 31, AUTOSOMAL DOMINANT
SPG32 -> SPASTIC PARAPLEGIA 32, AUTOSOMAL RECESSIVE
SPG34 -> SPASTIC PARAPLEGIA 34, X-LINKED (disorder)
SPG36 -> SPASTIC PARAPLEGIA 36, AUTOSOMAL DOMINANT
SPG37 -> SPASTIC PARAPLEGIA 37, AUTOSOMAL DOMINANT (disorder)
SPG38 -> SPASTIC PARAPLEGIA 38, AUTOSOMAL DOMINANT (disorder)
SPG41 -> SPASTIC PARAPLEGIA 41, AUTOSOMAL DOMINANT
C19orf12 -> SPASTIC PARAPLEGIA 43, AUTOSOMAL RECESSIVE
GJC2 -> SPASTIC PARAPLEGIA 44, AUTOSOMAL RECESSIVE (disorder)
NT5C2 -> SPASTIC PARAPLEGIA 45, AUTOSOMAL RECESSIVE
GBA2 -> SPASTIC PARAPLEGIA 46, AUTOSOMAL RECESSIVE
AP4B1 -> SPASTIC PARAPLEGIA 47, AUTOSOMAL RECESSIVE
AP5Z1 -> SPASTIC PARAPLEGIA 48, AUTOSOMAL RECESSIVE
TECPR2 -> SPASTIC PARAPLEGIA 49, AUTOSOMAL RECESSIVE
AP4E1 -> SPASTIC PARAPLEGIA 51, AUTOSOMAL RECESSIVE
AP4S1 -> SPASTIC PARAPLEGIA 52, AUTOSOMAL RECESSIVE
VPS37A -> SPASTIC PARAPLEGIA 53, AUTOSOMAL RECESSIVE
DDHD2 -> SPASTIC PARAPLEGIA 54, AUTOSOMAL RECESSIVE
C12orf65 -> SPASTIC PARAPLEGIA 55, AUTOSOMAL RECESSIVE
CYP2U1, DDHD1 -> SPASTIC PARAPLEGIA 56, AUTOSOMAL RECESSIVE
TFG -> SPASTIC PARAPLEGIA 57, AUTOSOMAL RECESSIVE
CYP7B1 -> SPASTIC PARAPLEGIA 5A, AUTOSOMAL RECESSIVE (disorder)
NIPA1 -> SPASTIC PARAPLEGIA 6, AUTOSOMAL DOMINANT (disorder)
ARL6IP1 -> SPASTIC PARAPLEGIA 61, AUTOSOMAL RECESSIVE
ERLIN1 -> SPASTIC PARAPLEGIA 62, AUTOSOMAL RECESSIVE
AMPD2 -> SPASTIC PARAPLEGIA 63, AUTOSOMAL RECESSIVE
